Organism: Mus musculus
Source: Gene Ontology annotations
Aspect: biological process
Evidence codes: IBA biological aspect of ancestor; IMP mutant phenotype

Genes annotated directly (1):
- Sh3tc2 (SH3 domain and tetratricopeptide repeats 2): acts upstream of or within, IMP PMID:23553667 | involved in, IBA

Further genes annotated to more specific terms (78):
Acp4, Adam17, Adra2a, Afap1l2, Agr2, Agt, Antxr1, Cadm1, Cbl, Cblb, Cblc, Ccdc88a, Cdh13, Ceacam1, Ceacam2, Chmp6, Cnot9, Dab2ip, Dgkd, Dusp3, Egfr, Errfi1, Esr1, Esr2, Fasl,
Fbxw7, Fer, Gper1, Gprc5a, Hap1, Hip1, Hip1r, Itga1, Lgmn, Mmp9, Mvb12a, Mvb12b, Mvp, Neu3, Nppa, Nup62, Pde6g, Pde6h, Plau, Plaur, Psen1, Psen2, Ptpn12, Ptpn2, Ptprf,
Ptprj, Rab7, Rala, Ralb, Rbpj, Rhbdf1, Rhbdf2, Rnf115, Rnf126, Rtn4, Sack1b, Sh3gl2, Shkbp1, Snx5, Socs4, Socs5, Sos1, Spry1, Spry2, Spry3, Spry4, Tfap2a, Tgfb1, Tsg101, Vps25,
Wdr54, Zfyve28, Zgpat

GO term: regulation of ERBB signaling pathway
Any process that modulates the frequency, rate or extent of ERBB signaling pathway.
Identifier: GO:1901184
Synonyms: regulation of EGF receptor family signaling pathway; regulation of ErbB signaling; regulation of ERBB signalling pathway
Parent terms: is a regulation of signal transduction
Regulates: regulates ERBB signaling pathway
Child terms with annotated genes: regulation of epidermal growth factor receptor signaling pathway (73); negative regulation of ERBB signaling pathway (37); positive regulation of ERBB signaling pathway (32); regulation of ERBB3 signaling pathway (1)
